GO term: response to copper ion
Species: Caenorhabditis elegans
Database: Gene Ontology annotations
Description: Any process that results in a change in state or activity of a cell or an organism (in terms of movement, secretion, enzyme production, gene expression, etc.) as a result of a copper ion stimulus.
Identifier: GO:0046688
Synonyms: response to copper
Parent terms: is a response to metal ion
Child terms with annotated genes: stress response to copper ion (8)
Aspect: biological process
Evidence codes: IGI genetic interaction; IMP mutant phenotype

Genes annotated directly (7):
- max-2 (Serine/threonine-protein kinase max-2;non-specific serine/threonine protein kinase): involved in, IMP PMID:20008556
- mig-2 (Ras-related C3 botulinum toxin substrate 1;Signal recognition particle protein): involved in, IMP PMID:20008556
- cutc-1 (Copper homeostasis protein cutC homolog): involved in, IMP PMID:18723824
- mek-1 (Dual specificity mitogen-activated protein kinase kinase mek-1): involved in, IMP PMID:11013217; IMP PMID:11566876
- vhp-1 (Tyrosine-protein phosphatase vhp-1;protein-tyrosine-phosphatase): involved in, IGI with kgb-1 PMID:15116070; IGI with mek-1 PMID:15116070
- kgb-1 (GLH-binding kinase 1): involved in, IMP PMID:15116070
- mlk-1 (Mitogen-activated protein kinase kinase kinase mlk-1): involved in, IMP PMID:20008556

Further genes annotated to more specific terms (6):
- hmt-1 (Heavy metal tolerance factor 1)
- kreg-1 (Protein kreg-1)
- lys-3 (Lysozyme-like protein 3)
- natc-1 (Protein MAK10 homolog)
- pcs-1 (Glutathione gamma-glutamylcysteinyltransferase)
- pgp-5 (P-GlycoProtein related)
